Organism: Homo sapiens
Source: DSigDB
Evidence: PubChem bioassay activity

Targets (9):
- AHR (aryl hydrocarbon receptor): AhR Potency (uM) 11.4639 uM; Potency 11.9124 uM
- AR (androgen receptor): Potency 59.7035 uM
- GMNN (geminin DNA replication inhibitor): Potency 14.581 uM
- HSP90AA1 (heat shock protein 90 alpha family class A member 1): AC50_uM 2.06 uM
- HSPB1 (heat shock protein family B (small) member 1): Ratio Potency (uM) 49.7076 uM
- IDH1 (isocitrate dehydrogenase (NADP(+)) 1): Potency 25.929 uM
- NFE2L2 (NFE2 like bZIP transcription factor 2): Potency 11.8832 uM
- NR2E3 (nuclear receptor subfamily 2 group E member 3)
- TSHR (thyroid stimulating hormone receptor): Potency 39.8107 uM

Compound: 2,3,4,5-TETRACHLOROPHENOL
